photoreceptor outer segment degeneration
Rattus norvegicus, Rat Genome Database, Mammalian Phenotype annotations

retrogressive pathologic change in the photoreceptor region that is rich in the visual pigment rhodopsin

Identifier: MP:0008584
Parent terms: is a abnormal photoreceptor outer segment morphology

Genes whose perturbation gives this phenotype (1):
- Tmem67 (transmembrane protein 67): PMID:23516626
